Organism: Homo sapiens
Source: Harmonizome dataset HMDB Metabolites of Enzymes
Set type: metabolite
Association: protein-metabolite associations by manual literature curation
Measurement: association by literature curation

Genes (34):
- LPL (lipoprotein lipase)
- PNLIP (pancreatic lipase)
- APOA1 (apolipoprotein A1)
- APOE (apolipoprotein E)
- MGLL (monoglyceride lipase)
- SLC27A1 (solute carrier family 27 member 1)
- PLB1 (phospholipase B1)
- CEL (carboxyl ester lipase)
- CPT2 (carnitine palmitoyltransferase 2)
- LIPC (lipase C, hepatic type)
- LIPA (lipase A, lysosomal acid type)
- PNPLA4 (patatin like domain 4, phospholipase and triacylglycerol lipase)
- MTTP (microsomal triglyceride transfer protein)
- CPT1A (carnitine palmitoyltransferase 1A)
- DGAT2 (diacylglycerol O-acyltransferase 2)
- PNLIPRP2 (pancreatic lipase related protein 2 (gene/pseudogene))
- PNPLA3 (patatin like domain 3, 1-acylglycerol-3-phosphate O-acyltransferase)
- APOA5 (apolipoprotein A5)
- MOGAT3 (monoacylglycerol O-acyltransferase 3)
- APOB (apolipoprotein B)
- CPT1B (carnitine palmitoyltransferase 1B)
- MOGAT1 (monoacylglycerol O-acyltransferase 1)
- LIPF (lipase F, gastric type)
- CES1 (carboxylesterase 1)
- LIPE (lipase E, hormone sensitive type)
- P4HB (prolyl 4-hydroxylase subunit beta)
- APOA4 (apolipoprotein A4)
- MOGAT2 (monoacylglycerol O-acyltransferase 2)
- CD36 (CD36 molecule (CD36 blood group))
- PNLIPRP1 (pancreatic lipase related protein 1)
- APOC3 (apolipoprotein C3)
- DGAT1 (diacylglycerol O-acyltransferase 1)
- CETP (cholesteryl ester transfer protein)
- LIPG (lipase G, endothelial type)

Set: TG(20:3(5Z,8Z,11Z)/22:2(13Z,16Z)/22:6(4Z,7Z,10Z,13Z,16Z,19Z))
Link: http://www.hmdb.ca/metabolites/HMDB51245
